# birth weight

Organism: Homo sapiens
Source: Harmonizome dataset GAD Gene-Disease Associations
Set type: disease
Association: gene-disease associations curated from genetic association studies
Measurement: genetic association by data aggregation from genome-wide association and other genetic association studies

The mass or quantity of heaviness of an individual at BIRTH. It is expressed by units of pounds or kilograms. (Experimental Factor Ontology, EFO_0004344)

Genes (39):
- ACE (angiotensin I converting enzyme)
- ACP1 (acid phosphatase 1)
- ADA (adenosine deaminase)
- ADCY5 (adenylate cyclase 5)
- ADIPOQ (adiponectin, C1Q and collagen domain containing)
- ADRB2 (adrenoceptor beta 2)
- ADRB3 (adrenoceptor beta 3)
- AGT (angiotensinogen)
- ALPP (alkaline phosphatase, placental)
- APOC3 (apolipoprotein C3)
- APOE (apolipoprotein E)
- CRH (corticotropin releasing hormone)
- CYP1A1 (cytochrome P450 family 1 subfamily A member 1)
- DRD2 (dopamine receptor D2)
- EGF (epidermal growth factor)
- EPHX1 (epoxide hydrolase 1)
- GCK (glucokinase)
- GHR (growth hormone receptor)
- GNB3 (G protein subunit beta 3)
- GSTM1 (glutathione S-transferase mu 1)
- GSTP1 (glutathione S-transferase pi 1)
- GSTT1 (glutathione S-transferase theta 1)
- H19 (H19 imprinted maternally expressed transcript)
- HLA-A (major histocompatibility complex, class I, A)
- HLA-B (major histocompatibility complex, class I, B)
- HLA-DQB1 (major histocompatibility complex, class II, DQ beta 1)
- HLA-DRB1 (major histocompatibility complex, class II, DR beta 1)
- HSD11B2 (hydroxysteroid 11-beta dehydrogenase 2)
- IGF1 (insulin like growth factor 1)
- IGF1R (insulin like growth factor 1 receptor)
- IGF2 (insulin like growth factor 2)
- IGF2R (insulin like growth factor 2 receptor)
- INS (insulin)
- IRS1 (insulin receptor substrate 1)
- MTHFR (methylenetetrahydrofolate reductase)
- NR3C1 (nuclear receptor subfamily 3 group C member 1)
- PPARG (peroxisome proliferator activated receptor gamma)
- PPARGC1A (PPARG coactivator 1 alpha)
- TFAM (transcription factor A, mitochondrial)
